Organism: Rattus norvegicus
Source: miEAA, miRWalk GO mature

microRNAs (22):
rno-let-7a-5p, rno-miR-1-3p, rno-miR-124-3p, rno-miR-125a-5p, rno-miR-132-3p, rno-miR-140-3p, rno-miR-15a-5p, rno-miR-16-5p, rno-miR-18a-5p, rno-miR-208a-3p, rno-miR-214-3p, rno-miR-221-3p, rno-miR-222-3p, rno-miR-27a-3p, rno-miR-27b-3p, rno-miR-290, rno-miR-292-5p, rno-miR-29b-3p, rno-miR-322-5p, rno-miR-338-3p, rno-miR-375-3p, rno-miR-664-3p

microRNA set: GO0032403 protein complex binding
